# CTCF CH12.LX mm9 (part 2 of 2)

Organism: Mus musculus
Source: Enrichr library ENCODE TF ChIP-seq 2015
Set type: target genes near binding peaks of a transcription factor in ChIP experiments
Resource: http://genome.ucsc.edu/ENCODE/downloads.html

Genes, continued:
Epb41l4aos, Arhgef17, Arpc5, Wdr77, Cep152, Itgav, Tcea2, S100a1, Limd2, Slc9a4, AU023762, Acadvl, Cdkl2, Scn5a, Tal2, Mir187, Trappc5, Gm10069, Smad7, Ptpn7, Fndc10, Mfhas1, BC061237, Asb18, Il12b,
Ube2z, Arhgap30, Mrpl50, Cby1, Mycl, Or51b4, Tial1, AW495222, Tnfrsf1b, Nemp1, B230217O12Rik, Rpia, Alyref2, Suds3, Fam178b, Mir718, Supt16, Rwdd2a, Isoc2a, Dnajc5, 4930521E06Rik, Ubox5, Grn, Lrmda, Fam3a,
Meak7, Oas1e, Tor1aip1, Tmem106c, 1700016L04Rik, 3110040N11Rik, Pcdha6, 2010109A12Rik, Cep95, Gm5476, Zfp212, Rmnd1, Ppp3ca, Lars2, Dkk3, Pear1, Pex39, Timm8b, Cfap276, Wdr5, Pdgfrl, Kif5a, Lrp4, Klc3, Camk2d,
Asl, Itih1, Emilin2, Npff, Naa20, Rps15, Smim20, Nol9, Fthl17b, Rimkla, Vars1, Rfx7, Dhrs4, Ccdc42, Smpdl3b, Slc5a8, Necap2, Dpp9, 4930518P08Rik, Rsad1, Dvl2, Hepacam2, C530005A16Rik, Tmem80, Rdx,
Narf, Slc35f3, Fxyd3, Xtbd1, Nol7, Malt1, Trmu, Polm, Pdlim7, Trpm7, Phactr3, Stk11, Cst6, Cdk17, Stoml1, Klk4, Fbxl6, Cideb, Tshr, Mrpl38, Timcc, Poc1a, Exosc4, Pcdhgb7, Vav2,
Bmyc, Pcdhb15, Map1lc3b, Wdr76, Pcdhb5, Cdk14, Setd6, Ankle1, Zfp663, Setdb2, Tent5b, Taf15, Plekha3, Itpa, Tm2d2, Ube2i, Pcdhb2, Tmed2, Ascl4, Coa7, Rps14, Ccdc117, Gimap8, Tef, Tmem179b,
Cerk, Copg1, Or10n1, Crip2, Tonsl, Syt8, 4930412C18Rik, Dock5, Col9a2, Ndufb9, Slc30a4, Adamtsl5, Trpa1, Il27ra, Fam187b, Swi5, Trim31, Snord53, Tspoap1, Cabp1, Gm20337, 8430429K09Rik, Mfap1a, Pex10, Gucy1b2,
Gfod1, Psmc6, Casp8, P2ry2, Cldn9, Eeig2, Arrdc3, Map7, Pgm3, Klhl22, Gtsf1l, Nae1, Phldb2, 4930432J09Rik, Zfp52, Gtf3c5, Sema3g, Madcam1, Rmc1, Tnnt3, Litaf, Zfhx3, Pstpip2, Cdc42se2, MIR1965,
Sppl3, Nkpd1, Apmap, Gbp2, Gm14379, Ets2, Per1, Anxa6, Mir3058, Nat8f4, Cep70, Prmt9, Kpna1, Pgap6, Mthfd2l, Smoc1, Sema4c, Fam171a2, Klc2, Fbl, Thbs3, Skic8, Npl, C230035I16Rik, Adrm1,
Dio2, Bub1, Prkag2os1, Faap20, Ing5, Cnih1, Kif23, Unc5b, Mir143, Stambp, Pvalb, Galnt10, Pou5f2, Epop, Vps35l, Ypel2, Eif1ad, Scg2, Slc39a9, Serpinb9, Uimc1, Nhej1, Pou4f1, Rnf14, Zc3h14,
Mir3065, Sdad1, Snhg15, Rxfp3, Sult2b1, Dip2b, Cbl, Rpl34-ps1, Men1, Irak2, Tdp1, Cars2, Glod5, Pex26, 9530026F06Rik, Nxph3, Parl, Zbtb34, Mrpl20, Prag1, Mrpl39, Rpp21, Tanc2, Phkg1, Pxmp2,
Hipk3, Aff4, 2410004B18Rik, Parp9, Arhgap9, Ppargc1b, Nsmce3, Apol7a, Inpp5k, Pcbp2, Chmp1a, Bloc1s2, Slc2a4, Tab1, Tmbim1, Scgb1c1, Ccdc17, Ankle2, Rbm17, Il17ra, Ceacam10, Tyw3, Catsperg2, Msto1, Tjp3,
Kdm7a, Plxdc1, Erap1, Pex7, Rufy4, Prnd, Ankrd44, 4930503O07Rik, Atp2c2, Auh, Slx9, Synj2, Zfp639, Xrcc5, Gm2518, Dnajb5, Mcidas, Dact3, Tprg1l, Tubg2, Snx11, Senp3, Ark2n, Vmn1r207, Cxxc5,
2810025M15Rik, Slc35e4, 2810403D21Rik, Elf3, Dnajc14, Dph1, Trim12c, Arl5c, Ache, Noxo1, Glrx5, Tmc4, Pced1a, Tescl, Rbm48, Prdm1, Tmem232, Rasal2, Wdr38, Dhrs13, Aldh18a1, Tmem97, Rnf135, Zfp764, Slc1a4,
Mob3b, Mettl5, BC027231, Sdc4, Vps4a, Dhrs7, Cfap97d1, Gm9958, Uchl3, BC026585, Sorbs2os, Sars2, Ct47, Ppm1g, Rph3al, H2ac11, Ppm1f, Kcnk15, Or10q1b, Gatb, Irgm1, 4933405D12Rik, Nedd4l, Katnbl1, Acot2,
Fkbp4, Spart, Dtx4, Cry1, Gm13003, Stx3, Dpep3, Guca1b, Rgs16, Ccdc121, Mxd3, Artn, Prss50, Adam6b, Ciao3, Flvcr1, Plekhg2, Oscar, Noxa1, Spred2, Epn2, Tbc1d10b, Hycc1, Brd8dc, Flot2,
Ets1, Kirrel1, Mipep, Atg101, Kcnj11, Sntb2, BC051142, Pcdhgb8, Trp53i11, Hoxd3os1, Pitpnc1, Rfwd3, Aldh5a1, Timm21, Rbm46, Eef2, Tnrc6c, Bag6, Rfc3, Asic1, Crk, Timm22, Ube4a, Slc25a22, 2310005A03Rik,
Ifnb1, Dnajc27, Mdp1, STXBP3A, Gm13289, Rcor1, Abhd11os, Abcg1, Flrt3, Cfap68, Hipk2, Scpep1, Mfsd8, Cenpc1, Fbxo33, Rtbdn, Myl6, Smpd4, Rnf126, Tysnd1, Lsmem1, Cstad, Btbd16, Mapk9, Kat2b,
Fmod, Lyrm7, Hnrnpm, Slfn1, Pml, Utp6, Sat1, Scand1, Gcsam, Carmn, D030056L22Rik, Dusp1, Psmd3, Tsc1, Prr5, Itpkb, Zfp526, Hectd2, 4930528A17Rik, Mrps5, Nipal1, Ikzf3, Tsga10, Ifng, Cblc,
Fbxw7, Map2k3, Man2c1, Peg13, Gm19897, Gm4894, Hdac10, Idnk, Gprasp2, D330023K18Rik, Ube2e3, Dlk2, Slc9a8, Psmb10, Ptprn2, Meis3, Tmem11, Cd86, Ceacam19, Cep170b, Fam236c, Pop5, Prcp, Ikbkg, Mir294,
Fthl17c, 4930594C11Rik, Thap7, B230206H07Rik, Hars2, Hrct1, Myh3, Ddx55, 1700048M11Rik, Gprc5b, Batf3, Cox19, Smim5, Gm20199, Ankrd46, 6430548M08Rik, Ccdc66, Pstk, Marchf9, Mrpl17, Tcim, Sufu, Gm3230, Atp2a2, Wfdc10,
Bacc1, AIM1, Pidd1, Adamts17, Or2b11, Erfe, Serpinb6b, Exoc6, Trim21, 1700007F19Rik, Psg16, Lsr, Pkig, Rapgef1, Mrm2, Htr3b, Pcdhgb2, Pacsin1, Rnd3, Fbxw4, Tmem273, Clpb, Gnl3, Fndc9, Pcdha7,
Rpl7a, Kidins220, Gtf3c6, Hvcn1, Il9r, Rplp0, Snord83b, Cox7a2l, Nsg2, 2810442N19Rik, Bltp2, Abt1, Rars1, Zfp746, D5Ertd605e, Pomk, Tle6, Notum, Cxcl3, Cd55, Myo5a, Nat9, Ccdc110, Rprd1a, Caskin2,
Pycard, Tns1, Pwwp3a, Mrpl11, Pxn, Snai1, Dcph1, Tsen54, Fam13b, Rnf41, Zfp68, Myadml2, Cfap46, Tinf2, Muc1, Sertad3, F3, Pnisr, Slc9a1, Snora41, Rdh10, Lamc3, Gaa, Gask1b, Adar, Rtn2,
Tcf25, Cnep1r1, Bak1, Scarna2, 1700037C18Rik, Rps17, Asb4, Mtif2, T2, Exosc6, Hbq1a, Myo3b, Mdm2, Rps4x, Pcdha8, Ctc1, Zscan21, Rbm46os, Asgr1, Asap2, Edar, Hapln2, Sart3, Tfap4, Eppin,
Tmprss9, Cep120, Ddx41, Epdr1, Rai1, Tlr6, Ms4a19, Coxfa4l2, Clk4, Rasal1, Fes, Micos13, Crocc, Gimap5, Slc75a1, Dlx2, Nfkb2, Aimp1, Rnf183, Gbp3, Pigc, G530011O06Rik, Erp27, Tafa2, Uchl5,
Palm, Nfs1, Slc19a1, Atl1, Gypa, Erich6b, Copg2, 3110070M22Rik, Mtfmt, Cpsf1, Tmem141, P2rx1, Kctd16, Rtl8c, 2300009A05Rik, Comt, Tmco1, H2-DMb2, Nme6, 4930579G18Rik, Pofut2, Syne3, Flvcr2, Rnf139, Tnfrsf11b,
Cstf2, B230319C09Rik, Atg2a, Cd99l2, Adprhl1, Ptgdr2, Pts, Snord1c, Tcp11, Coq8b, Megf10, H2az2, Rnd2, Mtmr1, Renbp, Gm10512, Rgs9, Snora34, Tbl3, Axin2, C330022C24Rik, Eef2kmt, Tspan1, Gtf2a1l, Rabggta,
Bcas1os2, Tmem59, Sema6b, Psg19, Usf3, Nme8, Hemk1, 2210417A02Rik, Tex22, Gm13283, Ccdc191, Ttc33, Papss2, BC023829, Atad2b, Tcaf2, Foxa3, Ddhd1, Slc33a2, Cox4i1, Gnmt, S1pr1, Sytl1, Pcdhb10, Xlr,
Herc3, 4833412C05Rik, Mafa, Nlrx1, Ppard, Ehd2, Noc3l, Pcdhb7, Khk, Ly6k, Hoxc5, Oscp1, Ccdc177, Matcap1, Abcc5, Vps36, Mrpl23, Tpd52l2, Dera, Heatr9, Asic5, Nopchap1, Crlf3, Esyt2, Gng7,
Slc17a8, Dop1a, Ppme1, Fh1, Cyp2u1, Zar1l, Ift22, Acap3, Ocel1, Myo1a, Rnf216, Tor1aip2, Git1, Edaradd, Cacng7, Bhlhe40, Thap11, Peg12, Zbtb39, Mapkbp1, Asf1b, Was, Snx33, Cdh10, Bscl2,
Usf2, Ypel1, Adamts16, Scarb2, Ca13, Rad17, Rfc5, Tmem260, Tas1r1, Amph, Slc25a1, Col6a2, Hpcal4, Snhg11, Nme1, Bcl2l13, Gsto1, Catsper4, 1700028I16Rik, Def6, Lrrc8a, Suox, Zfp282, Cbx1, 2610028E06Rik,
Sema5a, Trpv2, Gm16325, 1810034E14Rik, Usp2, Lgr6, Nrf1, Rgs3, Lif, Ylpm1, H2-Oa, Amh, Tubb5, Aaas, Ep400, Cystm1, Snx22, Rab39a, H3f3a, Gdf15, Sfxn2, Dhrs3, Sema3f, Hnrnpdl, Cipc,
Zfp619, Irf9, Dbndd1, Cep164, Dynlt2a3, Prkcq, Clcn4, Zfp870, Rtn4, Gas2l1, Irak3, BC037032, 2010204K13Rik, Snx16, U2af2, Gm10406, Tmem229b, Rpl37, Dbt, Cfl1, Slc13a2, Defb21, 1700020M21Rik, Dok4, Efcab14,
Bcl6b, CML3, Fntb, Crtac1, Ubr3, Rcan3, Hcrtr1, Cdc25b, Fbxo7, Misp, Gm9920, Btnl1, Cab39, Ndufv1, Egr1, Uty, Lrrn3, Nmt2, Ranbp9, Mrpl53, Rpp30, Dnah1, Rbak, Pdgfd, Sult5a1,
Atoh8, Mdga1, Lrrc3c, Mir686, Npepl1, Scnm1, Ttll2, Ccl1, Txlnb, Banf1, Insc, 2310016D03Rik, Atp5me, Dhx8, 2010003K11Rik, Rrp9, Mink1, Ppy, Wrap53, Nup160, Gm17801, Mapkapk3, Ammecr1l, Pbld2, Ercc1,
Adap1, Cenpb, Slc36a1, Itgb3, Vps18, Emc8, Elovl7, Zzz3, Ralgds, Fam53b, Adhfe1, Plscr5, Aanat, Zc3h3, Nup205, Atxn7l2, Myo1d, E230016M11Rik, Btbd6, Homer3, Bend6, Gfer, Lrrc36, Phyh, Ndufa12,
Rab13, Ptcd3, Ube2q1, Olfml2a, Phf11d, Marf1, 3000002C10Rik, Ahsa1, Tango2, Lyrm9, Olfml3, Tnfrsf21, Kcng1, Ttc19, Vps50, Tafa3, Ehbp1l1, H2-DMb1, AA543186, Mia2, Mrpl52, Slc30a1, Spmap1, BC039771, Tph2,
Itga4, Als2, Tnni2, Gbgt1, Cd300lg, Fads2, Drc11, Snord49b, Cdh22, Pmm1, Gsg1, Rnf214, Rnf215, Fig4, Alox12e, Usp50, Atg16l2, Hacl2, Brk1, Rbp3, Rin3, Ttpal, Rpl7l1, Asb16, Ttyh1,
Mrpl4, Alkbh5, Prkn, Cthrc1, Cfap77, 1700047G03Rik, Trmo, Pigo, Gm13031, Dock9, Echdc1, Sdf2l1, Retreg1, Plek2, Osbpl3, Btnl10, 1700109G15Rik, Rpl11, Iah1, Cers2, Aloxe3, Sorcs2, Samd5, Galt, Rex1bd,
Itga8, B3glct, Gm3402, Syt12, Acbd4, Steap1, Prkag3, Sdhd, Rasgrp1, Pcdhb6, Actr1b, Ddx46, Rpp25l, Mcm3ap, Nkain1, Irak1, Qtrt2, Grpel2, 1600014C23Rik, Rcc2, Gm3404, Them6, Rrs1, Letmd1, Fbxo43,
Cd47, Ykt6, Hhex, Dnpep, Map4k2, Mrps7, Rab27a, Mtmr10, Coa8, Pomt1, Abi1, Vsnl1, Hacd2, Lgals3bp, Nhlrc1, Amn1, Ccdc88c, Csk, Zfp747, Endov, Gosr2, Cog1, Scn3a, Ppip5k2, Phlda3,
Eln, Tmc5, Mgat5b, Vps37d, Tubgcp4, Tpr, Syce2, Mir592, Amdhd1, Rbis, Apoa1, Zswim1, Ess2, Fscn1, Slc22a23, Snord52, Opn5, Nxpe4, Adpgk, Ccdc73, Ube3d, Ap4e1, Or55b10, Bms1, Ppm1h,
Rac3, Pcdhb3, Kcnk13, Tlcd5, C1ra, Gm13363, Iqsec1, Tns3, 9930014A18Rik, Pkib, Fcho2, Gpr108, Dennd2b, Cdc50c, Tspan13, Spata1, Dusp28, Dctn5, Csnk2a2, Urad, Cdc16, Ppp5c, Vav1, Psmc5, Fbxo3,
Taf11, Drc2, Ghr, Prr23a3, Sh3bp5, Ss18l1, Psmb4, Lyzl6, Plcb3, Plin4, Abcb4, Stxbp4, Dnm1, Shb, Clic5, Stat1, Nkrf, Gm13286, Dnmt3l, Gm19299, Prkaa2, Exosc5, Ush1g, Mtx3, Ap1m1,
Utp3, Rab37, Slc25a37, Dnajc22, Mybl1, Or52z1, Tet1, Ceacam1, Rnasel, Oxct1, Dtymk, Mir5122, Igbp1, Rps18, Mapk14, Rab32, Oxr1, Kifc1, Mlst8, Ripor1, Gipc3, Btc, Zfp398, Msl1, Sncg,
Atad1, Gm13285, 4930433N12Rik, Ccdc137, Snai3, Mus81, Hddc3, Cryba2, Zbtb14, Mfsd6l, Elapor1, Hoxc10, Necab2, Rev1, Asb6, Scaper, Mir677, Ptprs, Vti1b, Casp2, Smap2, Pbrm1, Gdf5, Gli1, Mir449a,
Pagr1a, Foxd2, Pdrg1, Pcp4, Fam221a, Gemin5, Kynu, Nsun6, Alk, Timmdc1, Pank2, Chaf1b, Insyn2b, Nin, P2ry13, Zfp251, Hgfac, Sec31b, Vps52, Snrnp25, Atxn1, Tctn3, Dgkh, Pcdhga8, Bpi,
Nrxn1, Gimap3, Gm6408, Zc3h7a, Ago1, Stxbp1, Ablim3, Zfp677, Ferry3, Selenom, Mrm1, Apol9a, Inka1, Sys1, Ydjc, Nabp2, Krt8, Arpc3, Slc35d3, Npr1, Pdcd2l, Klhl2, Atxn1l, Pim1, Pdzd4,
Fermt3, Hars1, Kpna6, Cped1, Gadd45g, Cnnm4, Hebp2, Gemin6, Dusp12, Wnt7a, Msh4, Gja3, Zfp28, Itm2b, Asph, Dpysl3, Sorl1, Golgb1, Gm20750, Rad54l2, Bcl2, 1700028K03Rik, LOC100503496, 4933427E11Rik, Atp2b1,
Clec4g, Pisd-ps3, Smarcd1, Cpt1a, Hsd17b6, Ugt1a7c, Mycbpap, Trim2, Ttc5, Tmem230, Nherf1, Paip2b, Acbd3, Rnf144a, Trav3-3, Zfp868, Ddx51, Nfil3, Otud3, Prmt3, Ackr3, Slfnlnc, Fndc8, 4933433G15Rik, Nrep,
Chit1, Samd4b, Tex2, Grb14, Stk40, Gpr156, Rbck1, Mttp, Abca1, Rogdi, Gdi1, Psors1c2, Flt3l, Aipl1, Mt3, S100a6, Mir3085, Best1, Paip2, Cfap43, Nhlrc3, Hmg20b, Zpbp, Zfp566, Tchp,
Pop7, Grik4, Lyrm4, Ube2o, 4930405A21Rik, Wipf2, Psmg3, Mrps2, 3110021A11Rik, Bcr, Apob, Ndufa3, 1600029O15Rik, Trim46, Romo1, Ablim2, Rasl11b, Map4, Pcdha4b, Prrc2c, Dusp5, Paf1, Pkn2, Fgd6, Mc1r,
Pcdhb12, Calca, Cd2bp2, Morn3, Ints11, Saal1, Cers3, Fam171a1, Aip, Abca3, Tiam2, Dapk2, Cgref1, Gm3409, Srd5a3, Isoc2b, Lat2, Pkn3, Smyd3, Atad3aos, Slc7a6, Jagn1, Tirap, Mtf1, Nudt17,
Pik3r5, Prss48, Dpp8, Tmem95, Ubald1, Gnl3l, Accs, 9530082P21Rik, Pcdhb14, Gclc, Bod1l, Haus4, Gm16853, Tomm22, 1700003M07Rik, Zcwpw1, Pink1, Pcdhgb6, Hcst, Zfp560, Anxa5, Alpk1, Ifit2, Lrrc73, Ccdc38,
1700045H11Rik, Arf1, 1700063D05Rik, Cish, Tatdn1, Col23a1, Miga2, Mapt, Gsta4, Prpsap1, Coasy, Rnf138, Thrb, Chct1, Gnpda2, Pdxp, Plxna2, Pex2, Tmem14a, Mir449b, Capn2, Il11ra1, Itgbl1, Pcdhb8, Med15,
2310015A10Rik, Catsper2, 1700001J03Rik, Fbp2, Tmem92, Ptger3, Grpel1, Trib3, Krtap10-20, Rrp1, Adprm, Mrpl16, Hps1, 6030440G07Rik, Heg1, Gnai3, Pex5, Ccdc91, Sybu, Gata3os, Rps3a1, Mrpl45, Acrbp, Disp2, Ocstamp,
Gm4827, Tnfrsf8, Ndst1, Ap1s2, Pafah1b3, Prr14, Tet3, Stk4, Map3k14, Thtpa, Noc4l, Taf1c, Trmt6, Letm2, Scnn1g, Cuedc1, Gpr37, Gm2109, Clcc1, Ppp2cb, Amigo3, Wnt11, Tmem221, Dnah9, Aplf,
Usp1, Ezh1, Ltbp4, Casd1, Dusp23, Ndufv2, Dus3l, Lrrc32, Nrn1l, Cox6a2, Ccni, Mad2l2, 9830166K06Rik, Ndufc1, Uqcc2, Pfdn5, Apc, Nit2, Mrpl33, Gm5166, Dync1li2, Sf3b2, Myo19, Alkbh7, Tex48,
Alkbh2, H2az1, 2410006H16Rik, Psmc4, Nol11, Ubr2, Msantd1, Zfp729a, Neu1, Gadd45a, Snhg16, Bace2, Rpl13a, Tnfaip3, Col14a1, Pdk2, Kcnk4, Chkb, Ier5l, A630001G21Rik, Rpusd2, Ppp3cc, Cimip5, Gm2762, Xpo4,
Zcchc4, Zfp385a, Mogs, Gnptab, Fbxo47, Gm6225, Mrpl34, Ift122, Snapin, Nfasc, Zfp326, Ifitm3, H2ac13, Slco5a1, Thumpd2, Clec4d, Snord43, B3gat2, Tmem250, Slc43a2, Ndufaf6, Edn1, Bambi-ps1, Fam76a, Csgalnact1,
Ddx20, Frmd6, Mir5126, Slc52a2, Tmed4, Nop10, Pcdha12, Fam89b, Eef2k, P2rx4, Tfam, Cxcr1, Igsf11, Uqcrc1, Haus8, Nono, Htt, Gm13290, Lmnb2, Zbed3, Nes, Il17rc, Rasa4, Zfp821, 1700016P04Rik,
Fbxo42, Vmo1, Mir92b, Dennd4c, Bag5, Gm10584, Metap1, Prss38, Gemin4, Fyb2, Cuedc2, Sirt1, Coprs, 4933432I09Rik, Tnr, Amigo2, Tapbp, Socs3, Cnnm3, Clptm1l, Ggct, Tfeb, Rsph3b, Lsm4, Rad51ap1,
Pyroxd1, Pcnx2, Endod1, Atg9b, Trex1, Lpcat4, A230108P19Rik, Foxs1, Extl3, Psip1, Rad51d, Mafb, Ap5b1, Txnrd3, Gpr107, Snhg7, Tmem87b, Trim30d, Atp13a2, Esyt1, Hlcs, Nr6a1, Mrps16, Sh2d4b, Raet1a,
Kctd18, Rab3ip, Cdc42ep2, Farp1, Ppp2r2d, Ercc5, Gm6938, Commd1, Alg10, Tigd2, Bambi, Cask, Gm13490, Haspin, Cad, Soat1, Miso1, Cdkl4, Rpl36, Arvcf, Amn, Ppp1r12b, Sh3rf1, Xkr8, Mcat,
Cdipt, Slc30a5, Snord57, Ccnd1, Rabac1, Slc22a14, Wdr89, Med13, Dleu2, Bysl, Slco2b1, Rbm4b, Tedc1, Spryd4, Rnf141, Rwdd2b, Fhdc1, Sco2, Clec2d, Celf5, E230025N22Rik, Fam131b, AW046200, Paqr7, Uqcrb,
Btbd35f27, Ddo, Polr2j, Tnk2os, Ptpru, Plekho2, Gvin2, B230217C12Rik, Mir145a, Ndufs2, Mtmr6, Atp6v0d1, Or10ab4, 5730416F02Rik, Slc25a34, Trim23, Gm6370, Eif2b4, Ccdc124, Rab29, Mir1892, Nrxn2, Tstd3, Trim80, Gm12070,
Spata20, Cyren, Rasl2-9, Tbc1d2, Vegfa, Ovca2, Or10p22, Ankrd52, Aoc2, Zbtb11, Bloc1s4, Ankrd13d, Ggt7, Vgll4, A730008H23Rik, Tamalin, Ntrk1, Bptf, 1810062G17Rik, Ppa2, Vdac2, Blvrb, 9330133O14Rik, Ltap1, Bud31,
Carinh, Rhox11, 4930509E16Rik, Sapcd1, Rmp24, Tmem184b, Clpp, Mrgbp, Ttll4, Ankar, Cntnap1, Fam167b, Drc12, Gm5820, Slain2, Pde1c, AA387883, Ttn, C330013E15Rik, Syn3, Gtf2h2, Tlcd1, Cxxc1, Adamtsl2, Ramac,
Ap3m1, Nfkbil1, Cdc14a, Myc, Pdxdc1, Fam98a, Lrp10, Scaf8, Tsg101, Gmfg, Nckipsd, Ror2, Ror1, Nup88, Adk, Mustn1, Epha4, Pcgf1, Cd72, Trp53, 2900005J15Rik, Enoph1, Eif4e2, Comtd1, Map2k2, Snapc5,
2310033P09Rik, Rnf150, Zfp710, Ccnj, B3GNT1, Zfp696, Fanci, Disc1, Fam171b, Ptp4a3, Spata6l, Snord99, Dhx16, Hsh2d, Slc25a42, Polr1f, Cmah, Clec2m, H4c14, Sap25, Nrp2, Slc48a1, Ramacl, Ppib, Lrrc59,
Slc46a3, Mettl25, H2-T23, C87198, Dtl, Naprt, D930020B18Rik, Cavin2, Afg2b, Smim1, Socs2, Ank, Tbc1d7, Grk2, Nectin1, Pabir1, Wfdc12, Dpy19l4, Naa16, Lrcol1, Ptpn20, Ppp1r14a, Carhsp1, Zc3h10, Snora61,
Tgfbr3, Rpl32, Pom121, Dbnl, Det1, Pisd, Nectin2, Nudt8, Ptgr1, Zfp418, Pld4, Kctd11, Bdh2, 9430060I03Rik, Psma1, BC025920, Taar9, Cd276, Slc41a3, Cs, Grifin, Ccdc138, Snora17, Gm7457, Tmem82,
Gna15, Nbn, Stum, Sec24b, Slc39a13, Capza1, Cog2, Pcdhb11, Trappc3l, Tsen2, BC051019, Arl8b, Mtcl2, Abcc1, Ago2, Clu, Liat1, Cbfa2t3, Naip7, Gvin1, Wars2, Aldh7a1, C920006O11Rik, Tbc1d9b, Rps29,
Stpg1, Ppm1j, Mrps28, Hjurp, Msra, Txnrd2, Cnnm2, Nipbl, Fxr2, Gm16702, Foxred2, Grina, BC003331, Api5, Upf3a, Gpi1, Tac4, Snhg17, Elovl6, Mcph1, Abtb1
